Gene set: c4bbinding
Species: Homo sapiens
Database: Harmonizome dataset GeneRIF Biological Term Annotations
Set type: biological term
Association: gene-biological term associations from literature-supported statements describing functions of genes
Measurement: association by literature curation

Genes (9):
- C4B (complement C4B (Chido/Rodgers blood group))
- C4BPA (complement component 4 binding protein alpha)
- C4BPB (complement component 4 binding protein beta)
- CFH (complement factor H)
- CFI (complement factor I)
- CRP (C-reactive protein)
- PROS1 (protein S)
- PTX3 (pentraxin 3)
- SERPING1 (serpin family G member 1)
